ray structural cell
Caenorhabditis elegans, WormBase anatomy annotations

hypodermal support cell that form a tube surrounding ray neuron dendrites.

Identifier: WBbt:0008276
Parent terms: is a hypodermal cell
Child terms with annotated genes: R9stR (24); R9stL (24); R8stR (23); R8stL (23); R7stR (23); R7stL (23); R6stR (24); R6stL (24); R5stR (23); R5stL (23); R4stR (21); R4stL (21); R3stR (22); R3stL (22); R2stR (21); R2stL (21); R1stR (21); R1stL (21)

Genes expressed here (1):
- rgba-1 (Defensin-like protein): WBPaper00053333

Further genes annotated to more specific terms (27):
- cwp-1 (uncharacterized protein)
- twk-9 (Potassium channel domain-containing protein;TWiK family of potassium channels protein 9)
- cwp-4 (Coexpressed With Polycystins)
- ces-2 (Transcription factor ces-2)
- smp-2 (Sema domain-containing protein)
- sin-3 (Paired amphipathic helix protein sin-3)
- srd-1 (Serpentine receptor class delta-1)
- egl-46 (Transcription factor egl-46)
- mab-21 (Protein male abnormal 21)
- cwp-2 (uncharacterized protein)
- hlh-10 (Helix-loop-helix protein 10)
- srw-140 (G-protein coupled receptors family 1 profile domain-containing protein)
- ram-5 (ZP domain-containing protein)
- eff-1 (Protein kinase domain-containing protein)
- mab-7 (Protein male abnormal 7)
- plx-2 (Plexin-2)
- cwp-3 (Coexpressed With Polycystins)
- rcan-1 (Calcipressin-like protein)
- ceh-13 (Homeobox protein ceh-13)
- aptf-4 (Transcription factor aptf-4)
- smp-1 (Sema domain-containing protein;Semaphorin-1A)
- hsp-43 (SHSP domain-containing protein)
- unc-130 (Forkhead box protein unc-130)
- AH6.3 (uncharacterized protein)
- chn-1 (E3 ubiquitin-protein ligase CHIP)
- ceh-48 (One cut domain family member)
- tbb-4 (Tubulin beta-4 chain)
